Noonan syndrome 8
Homo sapiens, GenCC gene-disease validity submissions

Identifier: MONDO:0014143

Genes (1):
- RIT1 (Ras like without CAAX 1): strong (autosomal dominant, Genomics England PanelApp) PMID:23791108 PMID:24939608; strong (autosomal dominant, Labcorp Genetics (formerly Invitae)) PMID:23791108; definitive (autosomal dominant, G2P) PMID:23791108 PMID:25959749; strong (autosomal dominant, PanelApp Australia) PMID:23791108 PMID:24939608
